microRNA set: Dexamethasone
Species: Homo sapiens
Database: miEAA, SM2miR mature

microRNAs (5):
- hsa-miR-148a-3p
- hsa-miR-27a-3p
- hsa-miR-27b-3p
- hsa-miR-323a-3p
- hsa-miR-451a
